Transcription factor: THAP6 (THAP domain containing 6)
Species: Homo sapiens
Database: ChEA3 tissue library, osteoblast
Content: genes co-expressed with the factor in samples of this tissue

Co-expressed genes (300):
SDCCAG8 DNAH12 METTL6 POC1B ZBTB25 AMN1 DRC9 YIPF4 TMEM68 RSPH3 METTL8 DLEU1 ZNF626 ZNF571 CCDC90B ZNF383 RP3-449O17.1 ZNF7 LYRM7 TEX9 ERGIC2 ODF2L ZNF382 CDC20B MYORG
ZNF766 TPH2 ZNF430 ABHD12B PUS10 CFAP251 ZNF674 ZNF793 C16orf89 ZNF429 GSTO2 ZNF506 ZNF790 SNAPC1 PTGR2 PLA2G4D SUGT1 PCBD2 RPL23AP82 OPHN1 APOL4 TCAF2 TMEM45A TESPA1 KLRD1
SLC3A1 ACAP1 CCDC122 KIN CTD-2311M21.2 TYW5 TMEM170A ZNF563 RIC3 ZNF774 ETFBKMT MTO1 EPPIN ATXN3 CCL28 NUBPL SCAI CCDC38 NME7 PPP5D1P CEP43 ARRDC4 SIGLEC8 ZNF585A SEC14L6
PDE11A CCDC30 FAM228B ZNF891 GIN1 RP11-381O7.3 MYLK3 CAPS2 LZTFL1 UGT1A1 HCAR1 ACSM2B TMEM116 NIBAN3 SLC25A16 ARL17B NMNAT1 GRAMD4P3 ZNF675 SIRT5 LYPLAL1 FBXL2 SLC25A45 M1AP GPALPP1
SLFN12L KMO RPE C2orf92 ZNF471 NLRC3 TVP23C KTN1 FAM204A IGSF6 FBXO22 ZNF26 SRGAP3 GRM7 ZNF19 PACRGL ZNF544 SLC28A2 TTYH1 NOPCHAP1 MAP3K13 ZNF654 DNAH14 CTD-2554C21.2 SLC35E3
ZFP82 KCNV1 PCDHB1 AC093642.5 AP002962.1 C12orf60 IQCF3 NCMAP BEST3 CLN5 ZC3H8 IKZF3 RP11-749H20.3 LRMDA CRLF3 MPV17L SACK1A ATP9B RPAP2 OLA1P3 TCEANC SCG3 FNTA AP4S1 NKAP
RP11-44F14.1 CYP4F11 ZNF277 ZNF385D UBE2Q2P2 REL SLC34A2 RAB22A UTS2B PCDHA4 DNAI4 ZKSCAN3 ALOX12P2 SYTL2 HLA-DQA1 ZNF665 LPO PDE6A MGAT4C ORC4 ASB3 FER1L5 ZFP14 BBIP1 ST3GAL6
SPAG16 AGO3 HNRNPA1P54 CCNG1 ZNF431 SERGEF ZNF493 CTCFL SUZ12P1 MCF2L2 GABPB2 SLC14A2 SEC14L5 CEBPZOS ZNF273 ADGRF1 ZNF716 INTU HYKK ELAPOR1 INTS6 AKR1B15 FBXO15 WDPCP NUGGC
RP11-169L17.3 CAMLG CFAP221 EFCAB11 SPEF2 GDPGP1 SYCP1 YBX1P7 ACKR2 ITGAX ZNF568 FUT2 TOGARAM2 YIPF6 TMPRSS4 ARMC10 POTEC MYO15A CATSPER2 HSPA4L PTPN7 FAM153CP SLC16A10 TCEANC2 SLC71A3P
AC008072.1 LRRC57 EFCAB5 FAM149B1 PLIN5 ZNF670-ZNF695 SPATA6L B4GALNT2 CTC-281F24.3 CYB5R4 CCDC169 TMEM236 HHLA1 ZNF483 ABHD1 C4BPB RP11-358L22.2 PIGP ZNF396 DSG3 IGFL4 TSNAX FAM227B GCNT3 IYD
AK9 GOLGA8R MTRFR PROM1 CCDC125 PATE1 CHP2 H1-2 NEDD4 SPCS1 MTURN FRK PGBD4 DDIT3 CDKL3 ATPAF1 RNF125 ACSM2A ZNF519 RP11-111M22.2 CCDC91 LRRD1 ZNF233 SCIMP RP11-124L9.2
RLIG1 HTN1 ABCB5 RDH16 RP11-526A4.1 AC007040.11 EYS PPCS FAM47E SHISA9 CNDP1 HINFP ABCA13 HTRA4 PATE4 ADGRE2 EFCAB3 ESCO1 SLC11A1 FGF13 SMAD2 CHRNA7 HMGB1P39 PAGE4 RP11-520H14.1
